microRNA set: GO0005104 fibroblast growth factor receptor binding
Species: Mus musculus
Database: miEAA, miRWalk GO mature

microRNAs (3):
mmu-miR-31-5p, mmu-miR-324-3p, mmu-miR-7b-5p
